Organism: Caenorhabditis elegans
Source: WormBase phenotype annotations

Genes whose perturbation gives this phenotype (1):
- hif-1 (Hypoxia-inducible factor 1;PAS domain-containing protein): (allele) WBPaper00031981

Phenotype: anoxia response attenuated
Response to trace levels of oxygen is reduced or weakened compared to the response of control animals.
Identifier: WBPhenotype:0001782
Parent terms: is a anoxia response variant
